# ZMYM3 (zinc finger MYM-type containing 3)

Organism: Homo sapiens
Source: TransmiR v3, ChIP-seq

Level 1: binding at a predicted promoter (198):
hsa-mir-10400, hsa-mir-11401, hsa-mir-1199, hsa-mir-12118, hsa-mir-12122, hsa-mir-12127, hsa-mir-12136, hsa-mir-1227, hsa-mir-1229, hsa-mir-1231, hsa-mir-1238, hsa-mir-1255b-2, hsa-mir-129-2, hsa-mir-1290, hsa-mir-1294, hsa-mir-1301, hsa-mir-1302-10, hsa-mir-1302-3, hsa-mir-130a, hsa-mir-1322, hsa-mir-1538, hsa-mir-185, hsa-mir-1909, hsa-mir-193b, hsa-mir-1976,
hsa-mir-199a-1, hsa-mir-23a, hsa-mir-23b, hsa-mir-24-1, hsa-mir-24-2, hsa-mir-26b, hsa-mir-27a, hsa-mir-27b, hsa-mir-28, hsa-mir-2861, hsa-mir-3121, hsa-mir-3122, hsa-mir-3128, hsa-mir-3148, hsa-mir-3163, hsa-mir-3181, hsa-mir-3183, hsa-mir-3188, hsa-mir-3190, hsa-mir-3191, hsa-mir-3194, hsa-mir-320e, hsa-mir-330, hsa-mir-33b, hsa-mir-3529,
hsa-mir-3605, hsa-mir-3610, hsa-mir-3622a, hsa-mir-3646, hsa-mir-3654, hsa-mir-365a, hsa-mir-3662, hsa-mir-3680-1, hsa-mir-3680-2, hsa-mir-3681, hsa-mir-3686, hsa-mir-378a, hsa-mir-3908, hsa-mir-3928, hsa-mir-3960, hsa-mir-3976, hsa-mir-4252, hsa-mir-4254, hsa-mir-4257, hsa-mir-4306, hsa-mir-4309, hsa-mir-4311, hsa-mir-4324, hsa-mir-4420, hsa-mir-4425,
hsa-mir-4429, hsa-mir-4437, hsa-mir-4471, hsa-mir-4487, hsa-mir-4492, hsa-mir-4496, hsa-mir-4516, hsa-mir-4519, hsa-mir-4522, hsa-mir-4644, hsa-mir-4659b, hsa-mir-4660, hsa-mir-4669, hsa-mir-4672, hsa-mir-4681, hsa-mir-4695, hsa-mir-4726, hsa-mir-4728, hsa-mir-4734, hsa-mir-4736, hsa-mir-4747, hsa-mir-4761, hsa-mir-4767, hsa-mir-4779, hsa-mir-4783,
hsa-mir-4793, hsa-mir-4796, hsa-mir-4800, hsa-mir-4802, hsa-mir-484, hsa-mir-4999, hsa-mir-5006, hsa-mir-5088, hsa-mir-5093, hsa-mir-5189, hsa-mir-5191, hsa-mir-5194, hsa-mir-544b, hsa-mir-548aw, hsa-mir-548c, hsa-mir-548h-2, hsa-mir-548s, hsa-mir-548v, hsa-mir-558, hsa-mir-564, hsa-mir-568, hsa-mir-5684, hsa-mir-5690, hsa-mir-5695, hsa-mir-5696,
hsa-mir-5698, hsa-mir-5703, hsa-mir-5787, hsa-mir-589, hsa-mir-607, hsa-mir-6080, hsa-mir-6081, hsa-mir-6088, hsa-mir-6089-1, hsa-mir-6124, hsa-mir-6132, hsa-mir-617, hsa-mir-618, hsa-mir-619, hsa-mir-621, hsa-mir-623, hsa-mir-624, hsa-mir-634, hsa-mir-641, hsa-mir-642b, hsa-mir-6501, hsa-mir-6504, hsa-mir-6506, hsa-mir-651, hsa-mir-6510,
hsa-mir-6513, hsa-mir-659, hsa-mir-670, hsa-mir-6715a, hsa-mir-6729, hsa-mir-6731, hsa-mir-6753, hsa-mir-6762, hsa-mir-6766, hsa-mir-6771, hsa-mir-6772, hsa-mir-6775, hsa-mir-6777, hsa-mir-6783, hsa-mir-6789, hsa-mir-6791, hsa-mir-6794, hsa-mir-6799, hsa-mir-6813, hsa-mir-6815, hsa-mir-6821, hsa-mir-6823, hsa-mir-6825, hsa-mir-6832, hsa-mir-6835,
hsa-mir-6836, hsa-mir-6843, hsa-mir-6854, hsa-mir-6859-1, hsa-mir-6859-2, hsa-mir-6871, hsa-mir-6879, hsa-mir-6889, hsa-mir-7-3, hsa-mir-7106, hsa-mir-7152, hsa-mir-7159, hsa-mir-7161, hsa-mir-765, hsa-mir-7854, hsa-mir-7973-1, hsa-mir-7973-2, hsa-mir-7976, hsa-mir-8059, hsa-mir-8085, hsa-mir-885, hsa-mir-9898, hsa-mir-9986

Level 2: binding at a promoter supported by high-throughput data (76):
hsa-mir-4756, hsa-let-7a-1, hsa-mir-4503, hsa-mir-5089, hsa-mir-562, hsa-mir-2278, hsa-mir-499a, hsa-mir-1278, hsa-mir-33a, hsa-mir-6803, hsa-mir-6844, hsa-mir-1303, hsa-mir-762, hsa-mir-4448, hsa-mir-4646, hsa-mir-4727, hsa-mir-578, hsa-mir-8077, hsa-mir-4485, hsa-let-7d, hsa-mir-3179-4, hsa-mir-6862-1, hsa-mir-6866, hsa-mir-6802, hsa-mir-4707,
hsa-mir-4744, hsa-mir-5697, hsa-mir-4721, hsa-mir-30d, hsa-mir-6745, hsa-mir-6874, hsa-mir-3193, hsa-mir-5582, hsa-mir-6809, hsa-mir-3130-2, hsa-mir-378e, hsa-mir-3179-1, hsa-mir-3189, hsa-mir-628, hsa-mir-4720, hsa-mir-591, hsa-mir-6516, hsa-mir-632, hsa-mir-4685, hsa-mir-4511, hsa-mir-6824, hsa-mir-658, hsa-mir-2277, hsa-mir-3651, hsa-mir-3611,
hsa-mir-1288, hsa-mir-4506, hsa-mir-6758, hsa-mir-6878, hsa-mir-5000, hsa-mir-1287, hsa-mir-5091, hsa-mir-4804, hsa-mir-4438, hsa-mir-3620, hsa-mir-5001, hsa-mir-5094, hsa-mir-6859-3, hsa-mir-4263, hsa-mir-1825, hsa-mir-6838, hsa-mir-6804, hsa-mir-6512, hsa-let-7f-1, hsa-mir-3115, hsa-mir-30b, hsa-mir-6861, hsa-mir-3679, hsa-mir-5009, hsa-mir-6739,
hsa-mir-6862-2
